Organism: Rattus norvegicus
Source: Alliance of Genome Resources disease annotations
Evidence codes: IEA electronic annotation

Associated genes (1):
- Hoxd13 (homeo box D13): implicated via orthology, IEA based on HOXD13 (Hsa)

Disease: brachydactyly type D
A brachydactyly characterized by short and broad terminal phalanges of the thumbs and big toes that has material basis in mutation in the HOXD13 gene on chromosome 2q31.1.
Identifier: DOID:0110971
Synonyms: BDD; stub thumb
Parent terms: is a brachydactyly; is a autosomal dominant disease
